Relations of Homo sapiens VWA5A in curated interaction databases, through Pathway Commons

VWA5A interacts with ADD3 (IntAct/BioGRID) [PMID 28514442, 33961781]; APP (BioGRID) [PMID 21832049]; ARMCX3 (IntAct/BioGRID) [PMID 28514442, 33961781]; BBS1 (BioGRID) [PMID 33961781]; BCAS3 (IntAct/BioGRID) [PMID 28514442, 33961781]; BCAS4 (BioGRID) [PMID 28514442, 33961781]; BRIP1 (IntAct/BioGRID) [PMID 28514442, 33961781]; CD1A (BioGRID) [PMID 22939629]; CREBZF (IntAct/BioGRID) [PMID 28514442, 33961781]; DDX11L8 (IntAct/BioGRID) [PMID 28514442]; EHD4 (IntAct/BioGRID) [PMID 28514442]; GTPBP6 (BioGRID) [PMID 33961781]; HIC2 (IntAct/BioGRID) [PMID 28514442, 33961781]; JRK (IntAct/BioGRID) [PMID 28514442, 33961781]; KCMF1 (IntAct/BioGRID) [PMID 28514442]; KLHDC3 (BioGRID) [PMID 33961781]; MAN2C1 (IntAct/BioGRID) [PMID 28514442, 33961781]; MCM8 (IntAct/BioGRID) [PMID 28514442, 33961781]; MCM9 (IntAct/BioGRID) [PMID 28514442, 33961781]; MEOX2 (BioGRID) [PMID 32296183]; MTPAP (IntAct/BioGRID) [PMID 28514442, 33961781]; NHLRC2 (BioGRID) [PMID 30397336]; ONECUT1 (BIND) [PMID 14988562]; PBX1 (IntAct/BioGRID) [PMID 28514442, 33961781]; PBX2 (IntAct/BioGRID) [PMID 28514442, 33961781].
VWA5A interacts with PBX3 (IntAct/BioGRID) [PMID 28514442, 33961781]; PEAK1 (IntAct/BioGRID) [PMID 28514442, 33961781]; PIPSL (IntAct/BioGRID) [PMID 28514442]; PKNOX1 (IntAct/BioGRID) [PMID 28514442, 33961781]; PKNOX2 (IntAct/BioGRID) [PMID 28514442, 33961781]; PML (BioGRID) [PMID 34795231]; PPARA (BioGRID) [PMID 32296183]; PRKAB1 (BioGRID) [PMID 31900314]; PRPS2 (BioGRID) [PMID 33961781]; PRTFDC1 (IntAct/BioGRID) [PMID 32296183]; PTPN23 (IntAct/BioGRID) [PMID 28514442, 33961781]; RHOU (BioGRID) [PMID 26598620]; RIPK4 (IntAct/BioGRID) [PMID 28514442]; RTEL1 (IntAct/BioGRID) [PMID 28514442]; SAMD1 (IntAct/BioGRID) [PMID 28514442, 33961781]; SETX (IntAct/BioGRID) [PMID 28514442, 33961781]; SPSB1 (IntAct/BioGRID) [PMID 32296183]; STX17 (BioGRID) [PMID 33961781]; TRIM67 (BioGRID) [PMID 36215168]; TRMT10C (IntAct/BioGRID) [PMID 28514442, 33961781]; TXNL4B (BioGRID) [PMID 33961781]; UBB (IntAct/BioGRID) [PMID 28514442, 33961781]; UBR4 (IntAct/BioGRID) [PMID 28514442]; UCKL1 (IntAct/BioGRID) [PMID 28514442, 33961781]; URI1 (BioGRID) [PMID 33961781].